# Androgenetic Alopecia

Organism: Homo sapiens
Source: Harmonizome dataset DisGeNET Gene-Disease Associations
Set type: disease
Association: gene-disease associations curated from genetic association studies
Measurement: genetic association by data aggregation from genome-wide association and other genetic association studies

Genes (101):
- ABCB1 (ATP binding cassette subfamily B member 1)
- ABCB6 (ATP binding cassette subfamily B member 6 (LAN blood group))
- ABCC2 (ATP binding cassette subfamily C member 2)
- AGA (aspartylglucosaminidase)
- AGT (angiotensinogen)
- AGXT (alanine--glyoxylate aminotransferase)
- AKR1C4 (aldo-keto reductase family 1 member C4)
- AR (androgen receptor)
- ARL17B (ARF like GTPase 17B)
- BDNF (brain derived neurotrophic factor)
- BRD4 (bromodomain containing 4)
- C4BPA (complement component 4 binding protein alpha)
- CARD14 (caspase recruitment domain family member 14)
- CASP3 (caspase 3)
- CD200 (CD200 molecule)
- CD34 (CD34 molecule)
- CDKN2A (cyclin dependent kinase inhibitor 2A)
- CIROZ (ciliated left-right organizer protein containing ZP-N domains)
- COL17A1 (collagen type XVII alpha 1 chain)
- COX8A (cytochrome c oxidase subunit 8A)
- CRH (corticotropin releasing hormone)
- CRP (C-reactive protein)
- CTNNB1 (catenin beta 1)
- CYP27B1 (cytochrome P450 family 27 subfamily B member 1)
- DHRS9 (dehydrogenase/reductase 9)
- DKK1 (dickkopf Wnt signaling pathway inhibitor 1)
- DKK2 (dickkopf Wnt signaling pathway inhibitor 2)
- DPP4 (dipeptidyl peptidase 4)
- DPY30 (dpy-30 histone methyltransferase complex regulatory subunit)
- EBF1 (EBF transcription factor 1)
- EDA2R (ectodysplasin A2 receptor)
- EDAR (ectodysplasin A receptor)
- EIF3E (eukaryotic translation initiation factor 3 subunit E)
- EMC2 (ER membrane protein complex subunit 2)
- FAF1 (Fas associated factor 1)
- FAM53B (family with sequence similarity 53 member B)
- FGF2 (fibroblast growth factor 2)
- FGF5 (fibroblast growth factor 5)
- GGCT (gamma-glutamylcyclotransferase)
- GHR (growth hormone receptor)
- GORAB (golgin, RAB6 interacting)
- HDAC9 (histone deacetylase 9)
- HPGDS (hematopoietic prostaglandin D synthase)
- HR (HR lysine demethylase and nuclear receptor corepressor)
- IGF1 (insulin like growth factor 1)
- IL17A (interleukin 17A)
- IL1B (interleukin 1 beta)
- IRF4 (interferon regulatory factor 4)
- KANSL1 (KAT8 regulatory NSL complex subunit 1)
- KLF15 (KLF transcription factor 15)
- KLK3 (kallikrein related peptidase 3)
- KRT20 (keratin 20)
- KRT5 (keratin 5)
- LEP (leptin)
- LRMDA (leucine rich melanocyte differentiation associated)
- MAPT (microtubule associated protein tau)
- MEMO1 (mediator of cell motility 1)
- MKLN1 (muskelin 1)
- MMRN1 (multimerin 1)
- MRPS22 (mitochondrial ribosomal protein S22)
- MS4A1 (membrane spanning 4-domains A1)
- MTHFR (methylenetetrahydrofolate reductase)
- NCOA4 (nuclear receptor coactivator 4)
- NFE2L2 (NFE2 like bZIP transcription factor 2)
- NLRP3 (NLR family pyrin domain containing 3)
- OPHN1 (oligophrenin 1)
- OTC (ornithine transcarbamylase)
- PARP1 (poly(ADP-ribose) polymerase 1)
- PPARA (peroxisome proliferator activated receptor alpha)
- PRDX2 (peroxiredoxin 2)
- PRKAR1A (protein kinase cAMP-dependent type I regulatory subunit alpha)
- PRNP (prion protein (Kanno blood group))
- PTGDS (prostaglandin D2 synthase)
- PTPN1 (protein tyrosine phosphatase non-receptor type 1)
- RHOA (ras homolog family member A)
- RSPO2 (R-spondin 2)
- RUNX1 (RUNX family transcription factor 1)
- SHBG (sex hormone binding globulin)
- SLC14A2 (solute carrier family 14 member 2)
- SPPL2C (signal peptide peptidase like 2C)
- SRD5A1 (steroid 5 alpha-reductase 1)
- SRD5A2 (steroid 5 alpha-reductase 2)
- SSPN (sarcospan)
- SUPV3L1 (Suv3 like RNA helicase)
- TBC1D9 (TBC1 domain family member 9)
- TBX15 (T-box transcription factor 15)
- TGFB1 (transforming growth factor beta 1)
- TGFB1I1 (transforming growth factor beta 1 induced transcript 1)
- TGFBR1 (transforming growth factor beta receptor 1)
- THADA (THADA armadillo repeat containing)
- TLR4 (toll like receptor 4)
- TNF (tumor necrosis factor)
- TNFRSF10A (TNF receptor superfamily member 10a)
- TP53 (tumor protein p53)
- VDR (vitamin D receptor)
- VEGFA (vascular endothelial growth factor A)
- WNT10A (Wnt family member 10A)
- WNT10B (Wnt family member 10B)
- XIAP (X-linked inhibitor of apoptosis)
- ZDHHC13 (zDHHC palmitoyltransferase 13)
- ZFP36 (ZFP36 zinc finger CCCH-type)

Link: https://www.disgenet.org/browser/0/1/0/C0162311
